Etioplast
Homo sapiens, Enrichr library Jensen COMPARTMENTS

Set type: proteins located in a subcellular compartment
Resource: http://compartments.jensenlab.org/

Genes (51):
- ACACB (acetyl-CoA carboxylase beta)
- AK1 (adenylate kinase 1)
- AK4 (adenylate kinase 4)
- AK8 (adenylate kinase 8)
- ANG (angiogenin)
- ARFIP2 (ARF interacting protein 2)
- ARRB1 (arrestin beta 1)
- BFSP2 (beaded filament structural protein 2)
- CDSN (corneodesmosin)
- CES1 (carboxylesterase 1)
- CHRM2 (cholinergic receptor muscarinic 2)
- CLPP (caseinolytic mitochondrial matrix peptidase proteolytic subunit)
- COL2A1 (collagen type II alpha 1 chain)
- CPOX (coproporphyrinogen oxidase)
- CRHR2 (corticotropin releasing hormone receptor 2)
- CUL3 (cullin 3)
- DECR1 (2,4-dienoyl-CoA reductase 1)
- DET1 (DET1 partner of COP1 E3 ubiquitin ligase)
- GZMM (granzyme M)
- HNMT (histamine N-methyltransferase)
- IARS1 (isoleucyl-tRNA synthetase 1)
- IDE (insulin degrading enzyme)
- INO80 (INO80 complex ATPase subunit)
- KLHL27 (kelch like family member 27)
- LHPP (phospholysine phosphohistidine inorganic pyrophosphate phosphatase)
- MGAM (maltase-glucoamylase)
- MT-CYB (mitochondrially encoded cytochrome b)
- MT-TE (mitochondrially encoded tRNA glutamic acid)
- MT-TQ (mitochondrially encoded tRNA glutamine)
- MYBPH (myosin binding protein H)
- PGM1 (phosphoglucomutase 1)
- PIF1 (PIF1 5'-to-3' DNA helicase)
- PPOX (protoporphyrinogen oxidase)
- PRDM10 (PR/SET domain 10)
- PRH1 (proline rich protein HaeIII subfamily 1)
- PRH2 (proline rich protein HaeIII subfamily 2)
- PTS (6-pyruvoyltetrahydropterin synthase)
- RPS15 (ribosomal protein S15)
- RPS16 (ribosomal protein S16)
- SCARA3 (scavenger receptor class A member 3)
- SLC12A2 (solute carrier family 12 member 2)
- SLCO1A2 (solute carrier organic anion transporter family member 1A2)
- SPICE1 (spindle and centriole associated protein 1)
- SRI (sorcin)
- SRP54 (signal recognition particle 54)
- ST8SIA4 (ST8 alpha-N-acetyl-neuraminide alpha-2,8-sialyltransferase 4)
- TERC (telomerase RNA component)
- TRNT1 (tRNA nucleotidyl transferase 1)
- TRS-AGA2
- VRK1 (VRK serine/threonine kinase 1)
- YME1L1 (YME1 like 1 ATPase)
